Organism: Homo sapiens
Source: Orphanet rare diseases and associated genes

Associated genes (1):
- MYH14 (myosin heavy chain 14): disease-causing germline mutation(s), PMID:21480433

Disease: MYH14-related peripheral neuropathy-myopathy-hoarseness-hearing loss syndrome
Peripheral neuropathy-myopathy-hoarseness-hearing loss syndrome is a rare, syndromic genetic deafness characterized by a combination of muscle weakness, chronic neuropathic and myopathic features, hoarseness and sensorineural hearing loss. A wide range of disease onset and severity has been reported even within the same family.
Identifier: ORPHA:397744
Parent terms: is a Rare syndromic genetic deafness; is a Autosomal dominant distal hereditary motor neuropathy; is a Autosomal dominant distal myopathy
